subthalamus development
Canis lupus familiaris, Gene Ontology annotations

The process whose specific outcome is the progression of the subthalamus over time, from its formation to the mature structure. The subthalamus is the anterior part of the diencephalon that lies between the thalamus, hypothalamus, and tegmentum of the mesencephalon, including subthalamic nucleus, zona incerta, the fields of Forel, and the nucleus of ansa lenticularis.

Identifier: GO:0021539
Parent terms: is a animal gross anatomical part developmental process; part of diencephalon development
Aspect: biological process
Evidence codes: IEA electronic annotation

Genes annotated directly (1):
- UQCRQ (ubiquinol-cytochrome c reductase complex III subunit VII): involved in, IEA
